Organism: Homo sapiens
Source: Human Phenotype Ontology gene annotations

Genes with this phenotype in their diseases (1):
- IPO8 (importin 8): VISS syndrome (OMIM:619472, 2/12)

Phenotype: Iliac artery aneurysm
Abnormal outpouching or sac-like dilatation in the iliac artery.
Identifier: HP:4000067
Parent terms: is a Abnormal iliac artery morphology
